Organism: Caenorhabditis elegans
Source: WormBase anatomy annotations

Genes expressed here (6):
- egl-18 (Putative transcription factor egl-18): WBPaper00004833
- elt-6 (Transcription factor elt-6): WBPaper00004833
- hcp-3 (Histone H3-like centromeric protein hcp-3): uncertain, WBPaper00005281
- hlh-2 (Helix-loop-helix protein hlh-2): WBPaper00002826
- pes-1 (Forkhead box protein pes-1): WBPaper00040986; WBPaper00001926
- pha-4 (Defective pharyngeal development protein 4): WBPaper00040986; WBPaper00003134

Genes expressed here: WBPaper00040986 (32):
skr-8, hmg-1.2, R144.3, tbx-11, ZK185.1, glp-1, moe-3, lsy-27, T22C8.3, B0310.2, egl-27, fkh-4, lin-13, nfyb-1, eef-1A.1, swsn-7, attf-2, F16B12.6, dpl-1, sdz-28, sea-1, die-1, sdc-2, mep-1, mml-1,
aptf-4, sma-9, alr-1, gadr-1, myrf-2, isw-1, ceh-21

Structure: ABalpaap
embryonic cell
Identifier: WBbt:0005934
Parent terms: is a embryonic cell
